endoplasmic reticulum organization (GO:0007029)
Caenorhabditis elegans, WormEnrichr library GO Biological Process AutoRIF Predicted zscore

Set type: genes predicted for the term from their co-expression with genes already linked to it

Genes (199):
frm-5.1, gon-1, pqn-87, let-711, Y79H2A.3, bris-1, nxf-1, Y50D7A.1, unc-40, pcf-11, kin-4, hex-3, hecd-1, nra-4, hum-1, vps-13D, Y41D4B.4, nhl-2, denn-4, skn-1, lpd-3, let-526, tcer-1, dhhc-8, set-16,
egl-4, scyl-1, ten-1, ama-1, tsg-101, gcn-1, lrp-2, M03C11.3, akap-1, tmem-131, phkg-1, Y53F4B.18, fnip-2, hpo-11, dnbp-1, picd-1, T24B8.7, lst-6, F55F10.1, xrn-1, gbf-1, Y32H12A.8, sma-9, Y50D7A.8, B0511.12,
gon-2, phkb-1, ntl-4, sca-1, depd-5, aakg-1, pld-1, gyf-1, cnk-1, rpm-1, jac-1, Y71G12B.13, egl-10, lin-36, gap-3, mtm-10, snx-13, ppk-3, mask-1, mml-1, vgln-1, Y17G7B.21, pod-2, emb-9, wnk-1,
npp-3, scpr-1, unc-70, wve-1, Y39A1A.22, sqd-1, tln-1, par-4, fhip-1, unc-33, hgap-2, gck-4, mca-3, emc-1, pqn-20, nte-1, Y92H12A.5, ssl-1, mtm-3, let-765, C36B1.9, eat-6, zfp-1, ego-2, cand-1,
unc-116, ZK688.5, F28C1.3, epg-5, cdap-2, copb-2, pad-1, npp-7, R148.3, cmtr-1, sel-2, sec-24.1, vps-50, Y75B8A.13, fln-2, math-33, ttc-7, pek-1, ilcr-2, agef-1, atx-2, hda-4, larp-1, F39C12.1, clh-5,
sec-16A.1, myrf-2, Y59C2A.2, gei-8, dip-2, Y54E2A.4, sax-7, B0353.1, vab-1, dock-11, wdfy-3, hrpu-1, rabx-5, K02F3.2, rde-12, tbc-17, Y56A3A.2, snrp-200, eel-1, sfa-1, lin-41, dys-1, pifk-1A, mnk-1, max-2,
cdh-1, scc-2, tsct-2, par-1, let-805, rle-1, uso-1, unc-53, gld-4, vps-11, tbc-14, pis-1, rhgf-3, W02H5.2, tftc-1, vps-15, tat-5, chc-1, ketn-1, Y71G10AR.4, zfr-1, lin-59, tub-2, snf-6, cbp-1,
bltp-2, attf-3, unc-44, dapk-1, Y92H12BR.3, tol-1, zoo-1, plx-1, sax-2, rbc-2, imph-1, xpd-1, mig-38, rme-8, pezo-1, F55H12.3, cogc-1, vab-10, rbc-1, emb-4, epg-3, psme-4, mrck-1, Y71F9B.6
